Organism: Homo sapiens
Source: miEAA, miRWalk GO mature

microRNAs (12):
hsa-miR-106b-5p hsa-miR-124-3p hsa-miR-126-3p hsa-miR-155-5p hsa-miR-193b-3p hsa-miR-200a-3p hsa-miR-205-5p hsa-miR-26b-5p hsa-miR-30a-3p hsa-miR-30c-5p hsa-miR-335-5p hsa-miR-34a-5p

microRNA set: GO0060710 chorio allantoic fusion
